Organism: Mus musculus
Source: Mouse Genome Informatics, Mammalian Phenotype annotations of single-gene genotypes

Genes whose perturbation gives this phenotype (1):
- Sec23b (SEC23 homolog B, COPII coat complex component): Sec23b<Gt(AD0407)Wtsi>/Sec23b<Gt(AD0407)Wtsi> PMID:22745161; Sec23b<tm1a(EUCOMM)Wtsi>/Sec23b<tm1a(EUCOMM)Wtsi> PMID:22745161; Sec23b<tm1b(EUCOMM)Wtsi>/Sec23b<tm1b(EUCOMM)Wtsi> PMID:22745161

Phenotype: salivary gland degeneration
a retrogressive impairment of function or destruction of any of the saliva-secreting glands of the oral cavity
Identifier: MP:0013583
Parent terms: is a abnormal salivary gland morphology
